microRNA: hsa-miR-29a-3p (part 2 of 3)
Species: Homo sapiens
Database: DIANA-TarBase v9

Targets supported by HITS-CLIP, continued:
PHKB, PHKG2, PHLDB1, PHLDB2, PHLPP2, PHRF1, PHTF2, PHYHIPL, PI15, PI4K2A, PI4K2B, PIAS1, PICK1, PIGG, PIGN, PIGR, PIK3CA, PIK3CB, PIK3IP1, PIK3R4, PIKFYVE, PIM1, PINK1, PINX1, PIP4K2B,
PIP4P2, PIP5K1C, PIP5KL1, PITPNB, PITPNC1, PITPNM3, PKIA, PKN2, PLA2G12A, PLA2G15, PLA2G4C, PLAGL2, PLAT, PLBD2, PLCG1, PLCL1, PLEKHA1, PLEKHA3, PLEKHA6, PLEKHG1, PLEKHG4, PLIN3, PLN, PLP1, PLPP1,
PLPP2, PLPP4, PLPP6, PLPPR4, PLS3, PLSCR3, PLXDC2, PLXNA4, PM20D2, PML, PNMA2, PNMA8A, PNN, PNP, PNPLA2, PNRC1, PODXL, PODXL2, POFUT1, POLE, POLH, POLL, POLR3C, POLR3F, POU2F1,
POU3F3, PPA1, PPFIA1, PPFIA2, PPHLN1, PPID, PPIG, PPIH, PPIP5K2, PPL, PPM1E, PPM1F, PPM1K, PPM1L, PPM1M, PPME1, PPOX, PPP1CB, PPP1R12B, PPP1R14C, PPP1R16B, PPP1R21, PPP1R26, PPP1R3E, PPP1R3F,
PPP1R9A, PPP2R2B, PPP2R3A, PPP3CA, PPP4R1, PPP4R2, PPP4R3B, PPP6R3, PPT2-EGFL8, PPTC7, PRADC1, PRAF2, PRC1, PRCP, PRDM8, PRDX6, PRELID3B, PREX1, PRICKLE2, PRIMA1, PRKAA1, PRKAA2, PRKAB1, PRKACA, PRKACB,
PRKAR2A, PRKAR2B, PRKCA, PRKCB, PRKCE, PRKCI, PRLR, PRMT2, PRMT3, PROCR, PRODH, PROSER2, PROX1, PRP4K, PRPF3, PRPF38B, PRPF40A, PRR11, PRR5-ARHGAP8, PRRC2A, PRRC2B, PRRT1, PRSS12, PRTG, PRUNE2,
PSD3, PSEN1, PSEN2, PSMA1, PSMD1, PSMD10, PSMD12, PSMD3, PSME3IP1, PSPH, PTBP2, PTCH1, PTCHD4, PTGER3, PTGES3, PTGFRN, PTGIS, PTGR3, PTH2, PTK2, PTK2B, PTP4A1, PTP4A2, PTP4A3, PTPA,
PTPDC1, PTPN11, PTPN14, PTPN21, PTPN23, PTPN5, PTPRA, PTPRB, PTPRN, PTPRO, PTPRZ1, PUM1, PUS7, PWWP2A, PWWP3A, PWWP3B, PXN, PYGO1, PYGO2, PYROXD1, QRICH2, QTGAL, QTMAN, QTRT1, R3HDM1,
RAB11FIP1, RAB12, RAB20, RAB25, RAB26, RAB29, RAB30, RAB31, RAB32, RAB34, RAB39B, RAB3B, RAB3C, RAB3GAP1, RAB5B, RAB5C, RAB6B, RAB6C, RAB6D, RAB8A, RAB9B, RABAC1, RABEP1, RABEPK, RABGAP1,
RACGAP1, RAD51, RAD51C, RAD51D, RAD52, RAD54L2, RADIL, RAF1, RAI2, RALA, RALGAPA1, RANBP2, RANBP6, RAP1B, RAP1GAP, RAP1GDS1, RAP2A, RAPGEF1, RAPGEF4, RAPGEF5, RAPGEFL1, RAPH1, RARG, RASD1, RASD2,
RASGRF2, RASSF1, RBBP7, RBFOX1, RBFOX3, RBM12B, RBM14, RBM15, RBM15B, RBM20, RBM22, RBM27, RBM41, RBM48, RBM4B, RBM8A, RBMS1, RBPMS, RCAN3, RCN2, RCOR1, RDX, REEP1, RELCH, RELT,
REPIN1, REPS2, RERE, RET, RETREG2, RETSAT, RFC1, RFC4, RFFL, RFT1, RFTN1, RFWD3, RFX1, RFX3, RFX6, RGCC, RGL1, RGL2, RGMB, RGP1, RGPD4, RGS17, RGS19, RGS7BP, RHBDF1,
RHBDL1, RHBG, RHOBTB1, RHOBTB2, RHOC, RHOG, RHOH, RHOQ, RIC3, RIC8B, RIF1, RIGI, RIMKLA, RIMS2, RIMS3, RIN2, RIOK1, RIOX2, RIT1, RMND5B, RNASE1, RNASEH2A, RNASEK, RNF103, RNF113A,
RNF114, RNF13, RNF144B, RNF146, RNF150, RNF152, RNF166, RNF181, RNF2, RNF207, RNF214, RNF44, RNF8, RNFT1, RNFT2, RNLS, RNMT, RNPEP, RNPEPL1, ROBO2, ROCK2, ROR1, RORC, RPA2, RPAP2,
RPAP3, RPL29, RPL34, RPL7L1, RPRD2, RPRML, RPS19, RPS6KA3, RPS6KA5, RRP1, RRP1B, RSAD1, RSBN1, RSF1, RSL24D1, RSRC2, RSRP1, RSU1, RTCA, RTF1, RTL5, RTN4IP1, RUFY3, RUNDC1, RUNX1T1,
RUNX2, RUNX3, RUSC1, RUVBL2, RWDD2B, RWDD3, RYK, RYR2, S100A1, S100PBP, S1PR2, S1PR5, SACM1L, SALL1, SALL4, SAMD4B, SAP130, SAP30, SARAF, SASH1, SCAF11, SCAI, SCAMP5, SCAND1, SCARF1,
SCFD1, SCG2, SCG5, SCHIP1, SCML1, SCN1A, SCN1B, SCN2B, SCN3B, SCN5A, SCN8A, SCP2, SCPEP1, SCYL2, SCYL3, SDC2, SDC3, SDCBP, SDF2L1, SDK1, SDK2, SEC14L5, SEC16A, SEC23B, SEC61A2,
SEC62, SEL1L, SELENBP1, SELENOF, SELENOT, SEMA3C, SEMA3G, SEMA4D, SEMA4F, SEMA5A, SEMA5B, SEMA6A, SENP5, SENP7, SEPHS2, SEPT5-GP1BB, SEPTIN2, SEPTIN7, SERAC1, SERPINA4, SERPINA5, SERPINB1, SERPINB7, SERPINB8, SERPINE2,
SERPINF1, SERTAD4, SESN3, SETBP1, SETD3, SEZ6, SEZ6L, SF1, SF3A3, SF3B3, SF3B6, SFI1, SFMBT1, SFRP1, SFXN1, SFXN3, SGK2, SGPP1, SGTB, SH2D2A, SH2D3C, SH3BP5, SH3D19, SH3GL1, SH3GL3,
SH3GLB2, SH3RF3, SH3TC1, SHANK1, SHC3, SHCBP1, SHD, SHE, SHISA7, SHISA9, SHLD2, SHMT2, SHPRH, SHROOM1, SHTN1, SIAE, SIDT1, SIDT2, SIK2, SIM1, SIMC1, SIPA1L2, SIPA1L3, SIRAL2, SIRPB1,
SIX4, SKA2, SKIC2, SKP1, SLC10A7, SLC11A2, SLC12A3, SLC12A5, SLC15A3, SLC16A2, SLC17A5, SLC1A2, SLC1A3, SLC20A1, SLC23A2, SLC24A2, SLC24A4, SLC25A11, SLC25A15, SLC25A22, SLC25A27, SLC25A29, SLC25A32, SLC25A37, SLC25A4,
SLC25A42, SLC25A45, SLC26A4, SLC2A11, SLC30A6, SLC31A2, SLC32A1, SLC33A2, SLC34A2, SLC35A3, SLC35B1, SLC35B3, SLC35E1, SLC35E3, SLC35F1, SLC35G2, SLC37A1, SLC37A3, SLC38A9, SLC39A9, SLC41A1, SLC41A3, SLC43A2, SLC44A5, SLC45A1,
SLC49A4, SLC50A1, SLC52A1, SLC5A1, SLC5A6, SLC60A1, SLC66A2, SLC66A3, SLC68A1, SLC6A17, SLC71A2, SLC7A1, SLC7A14, SLC7A2, SLC8A1, SLC9A3, SLC9A6, SLC9A8, SLC9A9, SLCO3A1, SLF1, SLIT1, SLIT2, SLITRK4, SLITRK5,
SLTM, SMAD4, SMAD5, SMAD6, SMAD7, SMAD9, SMARCA2, SMARCAL1, SMARCC2, SMARCE1, SMC3, SMCR8, SMIM10L3, SMIM18, SMIM19, SMIM30, SMOC1, SMPD1, SMYD1, SNAP47, SNAP91, SNAPC1, SNCA, SNF8, SNRNP48,
SNRNP70, SNRPB2, SNRPN, SNTG1, SNURF, SNW1, SNX16, SNX18, SNX2, SNX25, SNX27, SNX33, SNX5, SNX7, SOCS1, SOCS4, SOCS6, SORBS2, SORD, SOS2, SOWAHA, SOWAHB, SOX11, SOX5, SOX6,
SPARCL1, SPART, SPDEF, SPDL1, SPG7, SPIN1, SPOCK1, SPOCK2, SPOCK3, SPON1, SPOP, SPOPL, SPPL2A, SPRED1, SPRY3, SPRYD3, SPSB1, SPTBN1, SPTBN2, SPTY2D1, SQOR, SRBD1, SRCIN1, SREBF2, SREK1,
SRF, SRM, SRP19, SRP54, SRPK2, SRR, SRRM3, SRSF10, SRSF3, SRSF5, SRSF7, SSBP2, SSH2, SSTR4, SSX2IP, ST7L, ST8SIA2, ST8SIA3, STAM, STARD10, STARD13, STARD3, STAT1, STAT4, STAT5B,
STAT6, STAU2, STIL, STK25, STK3, STK32B, STK4, STK40, STMN2, STMN4, STOML1, STOX1, STRA6, STRBP, STRN3, STS, STUM, STX12, STX16-NPEPL1, STX17, STX1B, STX2, STX5, STX7, STXBP2,
STXBP3, STXBP5L, STYX, SUCLG1, SUCO, SUGP2, SUGT1, SULF2, SULT4A1, SUMO1, SUN1, SURF2, SUSD3, SUSD4, SUSD6, SUV39H2, SUZ12, SYCE1, SYNE1, SYNE2, SYNE3, SYNGR1, SYNGR2, SYNJ1, SYNM,
SYNPO2, SYNPR, SYNRG, SYPL2, SYT11, SYT13, SYT14, SYT16, SYT7, TAB3, TAF1, TAF1C, TAF9B, TAGLN2, TAGLN3, TAMM41, TANC2, TANGO6, TANK, TAP2, TARBP1, TARBP2, TARS1, TAX1BP3, TBC1D10A,
TBC1D15, TBC1D16, TBC1D24, TBC1D25, TBC1D31, TBC1D4, TBC1D9B, TBCCD1, TBCD, TBCE, TBK1, TBL3, TBPL1, TCAP, TCEAL4, TCEAL8, TCEAL9, TCF25, TCF7L1, TCP11, TCTA, TCTN3, TDRD7, TEC, TECPR1,
TECPR2, TECRL, TEF, TEK, TENM2, TENT2, TENT5C, TESK1, TEX10, TEX264, TEX30, TF, TFAP2C, TFAP4, TFCP2, TFCP2L1, TFDP1, TFDP2, TFF1, TFG, TGFBI, TGFBR1, TGFBR2, TGFBR3, THADA,
THSD1, THSD4, THSD8, TIAM1, TIAM2, TIGD1, TIGD2, TIMM17B, TIMM21, TIMP3, TK1, TLCD4-RWDD3, TLE1, TLL1, TLN2, TLR5, TLR6, TM2D2, TM4SF1, TM7SF2, TM9SF1, TMED10, TMEM101, TMEM126A, TMEM126B,
TMEM129, TMEM130, TMEM131, TMEM138, TMEM143, TMEM150C, TMEM164, TMEM168, TMEM169, TMEM170B, TMEM179, TMEM184B, TMEM185A, TMEM196, TMEM198, TMEM201, TMEM218, TMEM236, TMEM254, TMEM267, TMEM276, TMEM276-ZFTRAF1, TMEM278, TMEM35A, TMEM37,
TMEM38B, TMEM50A, TMEM50B, TMEM60, TMEM88, TMEM98, TMEM9B, TMF1, TMOD1, TMPO, TMT1A, TMTC1, TMTC2, TMTC4, TMX1, TMX2-CTNND1, TNFSF10, TNIP1, TNNI3K, TNPO1, TNPO3, TNXB, TOLLIP, TOMM40L, TOMM70,
TOPBP1, TOR1AIP2, TOX, TOX4, TP53BP2, TP53INP2, TPI1, TPP1, TPRG1L, TPST2, TPTEP2-CSNK1E, TRAF3, TRAF3IP2, TRAFD1, TRAK1, TRAK2, TRANK1, TRAP1, TRAPPC11, TRAPPC13, TRAPPC8, TRAPPC9, TRERF1, TRHDE, TRIB2,
TRIM11, TRIM2, TRIM3, TRIM32, TRIM33, TRIM63, TRIM67, TRIM9, TRIP12, TRMT10C, TRO, TRPC1, TRPC3, TRPV2, TSC2, TSC22D1, TSHZ1, TSLIG3B, TSPAN1, TSPAN2, TSPAN33, TSPAN7, TSR3, TTBK1, TTBK2,
TTC14, TTC3, TTC32, TTC39B, TTC39C, TTC7B, TTF1, TTK, TTL, TTLL5, TTLL7, TTN, TTPAL, TUBA8, TUBGCP6, TUFT1, TUG1, TVP23B, TWF2, TXLNG, TXNDC5, TYK2, TYRO3, TYW5, U2AF1,
U2SURP, UBA5, UBA52, UBAC1, UBAP2, UBAP2L, UBE2C, UBE2D3, UBE2G2, UBE2L3, UBE2Q2, UBE3B, UBE4A, UBE4B, UBL4A, UBLCP1, UBQLN2, UBR2, UBR7, UBXN4, UCP2, UFD1, UFM1, UGGT1, UGT8,
UHRF2, ULK1, ULK2, UNC13A, UNC13B, UNC45A, UNC45B, UNC5C, UNC5D, UNC79, UNC80, UPF1, UPP1, UPRT, UQCC1, UQCR11, UQCRC2, UQCRQ, URB1, URB2, URGCP, UROD, USP1, USP13, USP16,
USP19, USP20, USP25, USP28, USP30, USP32, USP33, USP35, USP4, USP40, USP45, USP49, USP53, USP8, USP9X, USP9Y, UST, UTP20, UTRN, VAMP7, VAPA, VASH1, VASP, VAV2, VCAN,
VCPKMT, VDAC2, VEZF1, VEZT, VIM, VIPR1, VMA21, VMP1, VPS13D, VPS26B, VPS33B, VPS35L, VPS37A, VPS53, VPS8, VRK1, VRK3, VSTM2A, VWA5B2, VWDE, VWF, WASF1, WASHC5, WDPCP, WDR13,
WDR17, WDR19, WDR20, WDR33, WDR37, WDR45, WDR47, WDR54, WDR6, WDR7, WDR77, WDR89, WDR90, WEE1, WFS1, WNT10B, WNT3, WNT4, WNT5A, WNT7A, WSB1, WSB2, WSCD2, WWC3, XIAP,
XIRP2, XK, XKR4, XKR7, XPNPEP1, XPO1, XPO4, XPO6, XPO7, XPR1, XRCC1, XRN1, XTBD1, XXYLT1, YEATS4, YIPF2, YIPF4, YJU2B, YLPM1, YPEL5, YTHDC2, YTHDF2, YWHAZ, YY1AP1, ZBED4,
ZBTB11, ZBTB14, ZBTB16, ZBTB18, ZBTB21, ZBTB24, ZBTB26, ZBTB39, ZBTB44, ZBTB46, ZBTB48, ZBTB6, ZC2HC1A, ZC3H6, ZC3H7A, ZC4H2, ZCCHC12, ZCCHC17, ZCCHC8, ZCWPW2, ZDHHC15, ZDHHC2, ZDHHC20, ZDHHC23, ZDHHC5,
ZDHHC6, ZDHHC8, ZDHHC9, ZEB2, ZFAND5, ZFAT, ZFHX2, ZFP28, ZFP82, ZFY, ZFYVE1, ZFYVE16, ZFYVE21, ZFYVE27, ZFYVE28, ZHX2, ZIC5, ZKSCAN8, ZMIZ1, ZMPSTE24, ZMYM3, ZMYM5, ZMYND8, ZNF101, ZNF106,
ZNF140, ZNF142, ZNF148, ZNF212, ZNF22, ZNF222, ZNF234, ZNF24, ZNF251, ZNF263, ZNF275, ZNF277, ZNF281, ZNF286A, ZNF362, ZNF446, ZNF449, ZNF469, ZNF486, ZNF496, ZNF507, ZNF513, ZNF516, ZNF521, ZNF532,
ZNF548, ZNF562, ZNF585B, ZNF592, ZNF606, ZNF628, ZNF639, ZNF697, ZNF70, ZNF708, ZNF736, ZNF777, ZNFX1, ZNRF1, ZSCAN10, ZSCAN16, ZSCAN18, ZSCAN31, ZSCAN9, ZXDA, ZYG11B, ZZZ3

Targets supported by HITS-CLIP, Luciferase Reporter Assay (5):
- AKT2 (AKT serine/threonine kinase 2)
- BCL2 (BCL2 apoptosis regulator)
- DNMT3B (DNA methyltransferase 3 beta)
- LOX (lysyl oxidase)
- MMP2 (matrix metallopeptidase 2)

Targets supported by HITS-CLIP, Luciferase Reporter Assay, Microarrays, PAR-CLIP (3):
COL3A1, COL5A2, TET1

Targets supported by HITS-CLIP, Luciferase Reporter Assay, Microarrays, PAR-CLIP, qCLASH (1):
- COL4A1 (collagen type IV alpha 1 chain)

Targets supported by HITS-CLIP, Luciferase Reporter Assay, PAR-CLIP (9):
- TET2 (tet methylcytosine dioxygenase 2)
- BCL9L (BCL9 like)
- DNMT3A (DNA methyltransferase 3 alpha)
- BACE1 (beta-secretase 1)
- CCND2 (cyclin D2)
- TRAF5 (TNF receptor associated factor 5)
- SERPINB9 (serpin family B member 9)
- SPARC (secreted protein acidic and cysteine rich)
- CTNND1 (catenin delta 1)

Targets supported by HITS-CLIP, Luciferase Reporter Assay, PAR-CLIP, Western Blot (2):
DICER1, CDC42

Targets supported by HITS-CLIP, Luciferase Reporter Assay, PAR-CLIP, Western Blot, qCLASH (1):
PXDN

Targets supported by HITS-CLIP, Luciferase Reporter Assay, PAR-CLIP, Western Blot, qCLASH, qPCR (1):
- CDK6 (cyclin dependent kinase 6)

Targets supported by HITS-CLIP, Luciferase Reporter Assay, PAR-CLIP, qCLASH (5):
TDG, PTEN, COL4A2, FBN1, NASP

Targets supported by HITS-CLIP, Luciferase Reporter Assay, Western Blot (1):
- PPP1R13B (protein phosphatase 1 regulatory subunit 13B)

Targets supported by HITS-CLIP, Luciferase Reporter Assay, qCLASH (2):
- ITGA6 (integrin subunit alpha 6)
- LAMC2 (laminin subunit gamma 2)

Targets supported by HITS-CLIP, Microarrays (28):
ADAMTS2, ATRNL1, BDKRB2, CHL1, CTTNBP2, ELN, FAM117B, FBXO32, ITGA2, KLHL24, MAML3, NUPR1, OTUD1, PDK4, PIEZO2, POMK, PROS1, PTGS2, RGS4, SCML2, SCN3A, SESTD1, SLC16A6, SLC6A15, SPNS1,
STC1, SVIL, TENM1

Targets supported by HITS-CLIP, Microarrays, PAR-CLIP (9):
- ASNS (asparagine synthetase (glutamine-hydrolyzing))
- CASP7 (caspase 7)
- HBP1 (HMG-box transcription factor 1)
- JUP (junction plakoglobin)
- KLHDC3 (kelch domain containing 3)
- LOXL2 (lysyl oxidase like 2)
- PAG1 (phosphoprotein membrane anchor with glycosphingolipid microdomains 1)
- PRDM1 (PR/SET domain 1)
- SLC5A3 (solute carrier family 5 member 3)

Targets supported by HITS-CLIP, Microarrays, PAR-CLIP, qCLASH (15):
TUBD1 TTYH3 RMND5A ALDH3A2 INSIG1 SLC25A13 MAZ ENTPD7 ADAMTS15 SLC7A5 RCC2 PAN2 E2F7 PPIC COL4A5

Targets supported by HITS-CLIP, Microarrays, qCLASH (9):
ADAM12, ADAMTS12, ADAMTS9, CPD, KLF4, MMP16, NID1, POGLUT2, PSAT1

Targets supported by HITS-CLIP, PAR-CLIP (1286):
AARS1 ABCA2 ABCA3 ABCB1 ABCB6 ABCC5 ABCD3 ABCE1 ABHD13 ABHD14A-ACY1 ABHD2 ABHD5 ABI1 ABI2 ACHE ACLY ACO2 ACTG1 ACVR2A ACVR2B ADAM10 ADAM9 ADAMTS16 ADAR ADCY6
ADCY9 ADGRB2 ADGRG1 ADGRL1 ADGRL2 ADIPOR2 ADNP2 ADSL ADSS2 AGAP1 AGO1 AGPAT4 AGRN AKAP1 AKAP11 AKAP5 AKT3 ALDH3B1 ALG5 ALS2 ALYREF AMD1 AMER1 AMMECR1L ANKFY1
ANKH ANKHD1-EIF4EBP3 ANKRD11 ANKRD12 ANKRD13A ANKRD40 ANKRD46 ANKZF1 ANLN ANTXR1 ANTXR2 AOC3 AP2B1 AP4E1 AP5M1 APBB1 APC APH1A APLP2 APP ARCN1 ARF1 ARF3 ARFGEF3 ARFRP1
ARHGAP12 ARHGAP39 ARHGEF11 ARHGEF17 ARID1A ARID4B ARIH1 ARL2BP ARL8A ARL8B ARRDC3 ASH1L ASXL2 ATAD1 ATF7IP ATL3 ATP11C ATP13A1 ATP1B1 ATP2B1 ATP2B4 ATP5MC1 ATP6AP1 ATP6V0B ATP6V1A
ATP6V1B2 ATP8B2 ATRN ATXN1 ATXN1L AZGP1 B3GALT6 BABAM2 BAG3 BAG5 BAHD1 BAZ1A BAZ1B BAZ2A BBC3 BBX BCL2L2 BCOR BCS1L BHLHE40 BICDL1 BIN1 BMF BMPR2 BNIP2
BORA BRD4 BRWD1 BSDC1 BSG BST2 BTBD10 BTBD7 BTG1 C11orf24 C11orf87 C1orf50 C1orf74 C5orf24 CACNA1I CAMK4 CAMSAP2 CAMTA2 CAND1 CAPN7 CASP3 CAST CBX1 CBX3 CBX5
CCDC117 CCDC126 CCDC138 CCDC47 CCNB1 CCNB2 CCND1 CCP110 CCT2 CCT3 CD276 CD46 CD59 CD81 CDC25A CDC37 CDC42SE1 CDC6 CDC7 CDCA4 CDK12 CDK16 CDK2 CDK9 CEBPB
CELF1 CELSR2 CEMIP2 CEP126 CEP170B CEP350 CEP68 CEP85 CEP95 CEPT1 CHCHD3 CHD3 CHD4 CHD8 CHIC2 CHTF8 CHTOP CIC CIT CLASP1 CLCN3 CLIP1 CLK2 CLN8 CLUH
CMIP CMTM4 CMTM6 CNBP CNEP1R1 CNIH1 CNOT1 CNOT12 CNOT6 CNOT8 CNP CNTNAP1 COA7 COL19A1 COL1A1 COL1A2 COLEC12 COMMD5 COP1 COPG1 COTL1 COX5B CPEB3 CPEB4 CPNE1
CPSF2 CPT1A CREM CRKL CRTAP CRYBG1 CSDE1 CSNK1E CSNK1G1 CSNK1G3 CSNK2A1 CSPG4 CSRNP2 CTCF CTDNEP1 CTDSP1 CTDSPL CTDSPL2 CTNNB1 CTNNBIP1 CTPS1 CTSA CTSD CUL4B CUL5
CYB561 CYCS CYLD CYP2U1 DCAF1 DCAF15 DCAKD DCP1A DCTN1 DDAH1 DDAH2 DDB1 DDR1 DDX24 DDX28 DDX3X DDX47 DDX54 DDX56 DDX6 DEDD DENND1B DENND2A DENND4A DENND4B
DHDDS DHRS7B DHX16 DHX30 DHX38 DHX8 DIDO1 DIMT1 DISP2 DLG5 DNAJB11 DNAJB2 DNAJC8 DNAL1 DNMT1 DOCK1 DOK4 DOLK DPH2 DPM1 DPP8 DRG1 DSEL DSP DTL
DUT DYNC1LI2 DYNLL2 DYRK1A ECEL1 EDC3 EDC4 EDRF1 EEF1A2 EGFR EHD2 EHMT2 EIF2S1 EIF2S2 EIF3B EIF4E EIF4E2 EIF4EBP2 EIF4G1 EIF4G2 ELAVL1 ELF1 ELF2 ELF4 ELK1
ELK3 ELK4 ELL ELL2 EMG1 EML3 EMP2 EMP3 ENC1 ENO1 ENOX1 ENSG00000173366 ENSG00000254692 ENTPD6 EPB41L1 EPB41L2 EPHA2 EPHX1 EPM2AIP1 EPPK1 EPS15L1 ERAL1 ERAP1 ERBB2 ERBIN
ERCC4 ERCC6 ERLIN2 ERP44 ESD ESRRA ETNK1 EXOSC5 F3 FAF2 FAM135A FAM13B FAM168B FAM171A2 FAM20C FAM32A FAM3A FANCF FAT1 FBL FBRS FBXL19 FBXL5 FBXO30 FBXW7
FBXW9 FER FERMT2 FGFR2 FHDC1 FLNB FMNL1 FOSL2 FOXJ2 FOXK2 FOXM1 FOXN3 FREM2 FRMD8 FRS2 FRYL FUT8 G3BP2 G6PD GABPB1 GANAB GAPVD1 GAREM1 GAS2L3 GDF11
GDF15 GDI1 GEMIN4 GGA1 GGPS1 GHITM GID4 GID8 GINS1 GJA1 GNA11 GNB1 GNB4 GNL2 GOLGA1 GOLGA3 GP1BB GPAA1 GPAT4 GPCPD1 GPI GPKOW GPR137 GPRIN3 GPX7
GRAMD1A GRAMD1B GRB2 GRINA GRM2 GRPEL2 GSK3A GSR GTF2A1 GTF2E2 GTF3C1 GTPBP3 H1-10 H1-4 H3C1 H4C8 HAPLN1 HAPLN3 HAPSTR1 HARS1 HAS3 HCFC1 HDAC5 HDAC7 HDIP1
HDLBP HECTD1 HECTD4 HELZ HERC1 HGSNAT HHEX HIF1A HIPK1 HIVEP2 HIVEP3 HK1 HMCES HMGCS1 HMGN2 HRH1 HROB HS3ST3B1 HSPA14 HSPA1A HTATSF1 HTR2A HUWE1 IARS1 IARS2
IFI30 IFITM1 IGF1R IGHMBP2 ILF2 ILF3 ILKAP ILRUN IMMP1L IMP4 IMPDH1 INO80 INSIG2 INTS15 INTS2 IP6K1 IPO13 IPPK IQSEC1 IRF2BP2 IRGQ IRS1 IRS2 ISCA1 ISOC1
ITGB4 ITGB5 ITPR3 ITPRID2 ITPRIP ITSN2 JAGN1 JAK1 JAK2 JDP2 JMY JOSD1 KAT6A KAT6B KBTBD11 KBTBD2 KBTBD6 KCNC3 KCNH3 KCTD10 KCTD20 KDELR1 KDM2B KDM5C KGD4
KIAA1549 KIAA1671 KIDINS220 KIF1B KIF20A KIF22 KIF3B KIRREL1 KITLG KLHDC10 KLHL29 KLHL8 KMT2A KMT2E KMT5B KPNA3 KPNA6 KRT7 LAMB2 LAMB3 LAMP1 LAPTM4B LARP1 LARP4B LASP1
LCLAT1 LCOR LDAF1 LDHA LDLR LDLRAP1 LENG8 LETM1 LGALS8 LIG3 LIG4 LIMA1 LIN54 LIPA LIPG LLGL2 LMNA LNPEP LPCAT1 LRBA LRFN4 LRP5 LRP8 LRRC41 LRRC42
LRRC8A LRRC8D LSR LUC7L3 M6PR MAFB MAFG MAGEH1 MAML1 MAN2A2 MANEAL MAP1B MAP7 MAPK1 MAPK1IP1L MAPK6 MAPRE2 MARCHF6 MARCHF8 MARF1 MARS1 MARVELD2 MAST2 MATCAP1 MAVS
MB21D2 MBLAC2 MBNL1 MBNL2 MBTPS1 MCM3AP MCM4 MCM7 MCOLN1 MDH1 MDN1 MED18 MEF2A MEGF9 MEN1 MEST METAP2 MFN2 MGAT1 MGLL MICAL3 MICALL1 MICB MINK1 MKI67
MKNK1 MLF2 MLXIP MN1 MOAP1 MPDU1 MPDZ MPRIP MPZL3 MRTFB MSANTD4 MSH6 MSX1 MTA2 MTCH2 MTCL2 MTDH MTF2 MTHFD1 MTMR12 MYADM MYCN MYH14 MYH7B MYH9
MYLK MYO18A MYO1B MYO9A NAA35 NADK2 NANP NAP1L4 NAP1L5 NARS1 NAV1 NCAPD2 NCAPG NCDN NCKAP5L NCOA3 NCOA4 NCOA6 NCOR2 NDST1 NDUFS1 NDUFS4 NEB NECAP1 NECTIN1
NECTIN2 NEDD9 NEK9 NELFB NEU1 NFATC3 NFKB1 NFX1 NFYA NFYB NFYC NGRN NHLRC2 NHSL3 NIPA1 NKRF NLK NNT NONO NOTCH1 NPHP4 NPTN NQO2 NR3C1 NR4A1
NRARP NRBP1 NSD2 NUAK1 NUP153 NUP37 NXPH4 OAZ2 OGDH OPRD1 ORMDL1 OXR1 OXSR1 PADI2 PAFAH1B1 PAK4 PALLD PAM PAN3 PANK1 PAPOLA PARM1 PATZ1 PBK PBRM1
PCDH18 PCDH9 PCGF3 PCNA PCNX3 PCNX4 PDCD11 PDE4B PDGFB PDHX PDIA4 PDIK1L PDSS2 PEA15 PEDS1 PEG10 PER3 PFKL PFKP PFN2 PGAP1 PHACTR4 PHC3 PHF10 PHF13
PHF14 PHF19 PHKA2 PHLDB3 PHYHIP PIAS4 PICALM PIEZO1 PIGO PIGQ PIGV PIK3R2 PIK3R3 PIM2 PIM3 PIP5K1A PITPNA PKM PLAG1 PLAU PLD3 PLEKHF2 PLEKHG3 PLEKHH1 PLEKHM2
PLEKHM3 PLXNA1 PLXNA3 PLXNB2 PMEPA1 PMP22 PNMA1 PNRC2 POFUT2 POGK POGZ POLB POLDIP3 POLE3 POLG POLR1A POLR1B POLR2B POLR2C POLR2D POLR2E POLR2G POLR3A POMGNT1 PPARGC1B
PPAT PPIB PPIF PPM1A PPM1D PPP1R10 PPP1R12A PPP1R13L PPP1R14B PPP2CB PPP2R1A PPP2R2A PPT2 PREP PREPL PRKAR1A PRKCD PRKCSH PRMT1 PRMT5 PRMT6 PROSER1 PRPF8 PRR12 PRR14L
PRR3 PRRC1 PRRC2C PRSS8 PSMA2 PSMA4 PSMC2 PSMC3 PSMD13 PSMD2 PSMD5 PSMD7 PSME3 PTCD2 PTOV1 PTPN3 PTPN4 PTPRD PTPRE PTPRF PTTG1IP PUM2 PURA PURB PURG
PVR QKI QSER1 R3HDM4 RAB11FIP2 RAB3GAP2 RAB40C RAB4A RAB5A RAB7A RABL3 RAI1 RALGAPA2 RALGAPB RALGPS1 RALGPS2 RANBP10 RANGAP1 RB1CC1 RBCK1 RBL1 RBM10 RBM12 RBM25 RBM38
RBM4 RBM47 RBM5 RBM6 RBMS2 RBSN RC3H1 RC3H2 RCBTB2 RCC1 RDH10 REEP5 RELA REV1 RFK RGS1 RGS16 RGS2 RHBDD1 RHOF RIC1 RIC8A RIOK3 RLF RLIM
RNASEL RNF167 RNF19B RNF217 RNF26 RNF40 RNF41 RORA RPA1 RPIA RPL23 RPL27 RPN1 RPN2 RPRD1A RPS15A RPS27A RPS6KB1 RRAGD RREB1 RRM1 RRP12 RTL10 S100A16 SACS
SAMD11 SAP30L SAPCD2 SBK1 SBNO1 SC5D SCAF1 SCAF4 SCAMP2 SCAP SCD5 SCN2A SCRIB SDE2 SDF4 SEC23A SEC23IP SEC24D SEC31A SELENON SEMA7A SENP1 SENP6 SEPHS1 SERF2
SERINC1 SERINC2 SERINC5 SERPINB6 SERPINE1 SESN1 SETD1B SETD5 SETD6 SETDB1 SETDB2 SEZ6L2 SF3A1 SF3B1 SFMBT2 SGK3 SGMS2 SGSM3 SH2B1 SH2B3 SH3BGRL2 SHISA5 SHROOM3 SIAH1 SIK3
SIN3A SIN3B SIRT1 SIX5 SLC12A7 SLC15A4 SLC16A1 SLC16A3 SLC16A7 SLC19A1 SLC1A5 SLC20A2 SLC24A3 SLC25A16 SLC25A17 SLC25A25 SLC25A36 SLC25A39 SLC26A2 SLC26A6 SLC27A4 SLC29A1 SLC29A2 SLC2A1 SLC2A3
SLC31A1 SLC38A1 SLC39A1 SLC39A13 SLC39A14 SLC39A3 SLC39A6 SLC44A1 SLC44A2 SLC45A4 SLC4A2 SLC52A3 SLC6A14 SLC6A9 SLC71A1 SLC75A1 SLC7A6 SLPI SMAD1 SMAD2 SMAD3 SMAP1 SMARCAD1 SMARCB1 SMC1A
